Organism: Macaca mulatta
Source: Gene Ontology annotations
Aspect: molecular function
Evidence codes: IEA electronic annotation

Genes annotated directly (3):
- APOA2: enables, IEA
- PCSK9 (proprotein convertase subtilisin/kexin type 9): enables, IEA
- APOA1: enables, IEA

Further genes annotated to more specific terms (3):
- ABCA12 (ATP binding cassette subfamily A member 12)
- CDC42 (cell division cycle 42)
- NR1H2

GO term: apolipoprotein receptor binding
Binding to an apolipoprotein receptor.
Identifier: GO:0034190
Parent terms: is a signaling receptor binding
Child terms with annotated genes: apolipoprotein A-I receptor binding (4)
